Compound: ML162
Species: Homo sapiens
Database: Probes & Drugs

Targets (12):
- DNAB: biochemical pActivity 5.96
- GPX4 (glutathione peroxidase 4): inhibitor; biochemical pActivity 5.31; cellular pActivity 6.6
- LMNA (lamin A/C): biochemical pActivity 4.45
- MAPT (microtubule associated protein tau): biochemical pActivity 4.95
- NPSR1 (neuropeptide S receptor 1): biochemical pActivity 4.9
- PAX8 (paired box 8): cellular pActivity 6.49
- PIK3C3 (phosphatidylinositol 3-kinase catalytic subunit type 3): biochemical pActivity 7.68
- RAD51 (RAD51 recombinase): biochemical pActivity 6.62
- RORC (RAR related orphan receptor C): biochemical pActivity 4.95
- TEAD4 (TEA domain transcription factor 4): cellular pActivity 5.96
- TGR: biochemical pActivity 5.0
- YAP1 (Yes1 associated transcriptional regulator): cellular pActivity 5.96
